Organism: Homo sapiens
Source: ChEA3 tissue library, lymphatic
Content: genes co-expressed with the factor in samples of this tissue

Co-expressed genes (300):
SP100, TRAF5, GVINP1, CTC-281F24.3, TCEANC2, PARP15, SP140, TRIM22, RCSD1, INPP5D, CNTRL, ERICH1, AC141586.5, PPM1K, RABL2B, RABL2A, WBP2NL, SLC2A11, TRIM38, PARVG, ERMN, USP4, TRANK1, ZNF527, EPS15L1,
FCMR, RESF1, TNFAIP8, HINFP, S100PBP, AC006978.6, DCLRE1C, SP110, ZNF791, LPAR5, ATF7IP, SYNRG, AFF3, ORAI2, CCR6, CTC-559E9.6, MITD1, TMEM116, SAMD9L, CYBC1, TRMT10B, SIDT1, CCDC88C, ANKRD44, LAX1,
ARID4A, QRSL1, APOBEC3C, LRRC37A2, HHLA2, ARHGAP30, IL16, STK17A, PHF11, MAST3, FNBP4, AMPD3, ZBP1, TRAF3IP3, ZNF397, PDE6B, DEPDC5, MPHOSPH8, GPR18, C1GALT1, P2RX5-TAX1BP3, EMB, CYSLTR1, PNISR, RIPOR2,
SNX29P1, PSD4, KDM4C, NDUFAF7, DBNL, ICOSLG, MTERF4, TMEM154, CYTH1, XAF1, NCOA3, IL24, MTRF1, DOCK8, TUT4, DOCK2, CLK3, ARL17B, DDX27, SYTL1, ZNF226, BANK1, STAG3L2, CWC25, RHD,
GOLGA2P5, LPIN1, ISG20, POLG2, CASP8, RUNDC1, CD37, TASL, FCRL1, ZNF594, ZNF224, JAK3, ARHGAP25, BCAS4, METTL21A, TTC21A, TLR6, PDE7A, ZNF708, NCF1B, MS4A1, ABHD18, FNBP1P1, SFSWAP, ANKRD12,
RNPC3, ZNF234, CRLF3, ITSN2, C2orf81, BTBD6P1, NAA40, GCNA, HCLS1, POLR2J4, XKR6, STAT6, RHBDF2, SF1, NBR2, CLEC2D, WDR73, OFD1, IRAK4, TMEM156, UBAP1L, ZNF107, CTB-133G6.1, DDX50P1, RP11-111M22.2,
NPIPB9, OGA, ZNF7, GRIPAP1, OSGEP, ZNF671, HCG4P11, RP11-325P15.1, RNF44, DOCK10, SHISAL2A, BLK, IRF2, NGLY1, ZSCAN30, HSD17B7P2, RP11-876N24.1, RP11-347C12.1, RAB3IP, EXOG, IL18BP, YES1P1, ZNF585A, LTO1, PRCD,
CCDC97, PAX5, RHBDD1, STX7, CTC-479C5.12, RHOH, TOP3B, ZNF439, POU2F2, SPG11, TNFRSF13C, IKZF3, AKNA, CD180, PGBD2, FCHSD2, AC109486.1, TLR10, NPIPB5, PTK2B, ADPGK, GPR82, SH2D3A, TMC6, ZNF169,
ST3GAL5, BTN2A2, AC017035.2, OGG1, RINL, GPR132, LNPEP, NCKAP1L, SYS1, TRIM34, NKTR, SLC52A1, TSLIG3C, CD53, IKBKB, TAGAP, LAPTM5, CYB5R5, PRPF38B, COL9A2, SETDB2, EPSTI1, MED26, BOD1L1, ARID1B,
LINGO3, SEL1L3, FAM177B, C8orf44, INTS6L, PYHIN1, PACC1, NLRC3, FGD3, BIRC3, ARID4B, MARCHF1, ATG12, DENND4B, CDK11A, ABHD15, MPV17L, AP003068.18, ZNF660, DOCK11, RAB11FIP4, ARID1A, LIMD2, FTO, WDR33,
STK10, ZNF506, MAP3K14, SRRM2, PRR3, WDR83, L2HGDH, ZNF37BP, STAG3L3, MICAL1, DMTF1, ARL17A, CRYBB2P1, MPPE1, ZNF548, NAGK, ZNF100, ATP2B1, TFEB, CHD2, FNDC9, CARD11, CHMP7, SFMBT1, TARS3,
ZNF737, NHLRC3, EVI2B, NSUN5P1, RP11-564A8.8, TBC1D22A, CATSPERG, MAN2B2, RRP8, ZNF253, CEP250, BTLA, LRRC37A4P, IFNLR1, C4orf36, WIPF1, CELF2, TMEM138, SECISBP2, ESCO1, ZNF827, NUAK2, DHFR2, CATSPER2, MSH5

Transcription factor: SP140L (SP140 like nuclear body protein)
